Factor: WT1 (WT1 transcription factor)
Organism: Homo sapiens
Source: GTRD 20.06 (part 6 of 7)
Method: at least one ChIP-seq meta-cluster of the factor in the promoter, -1000 to +100 bp from the transcription start site

Bound genes, continued:
VAV3-AS1, AMMECR1, RAG1, HARS2, MTND4LP14, SNU13, SRSF3, ZNF845, ENSG00000241255, FAM193A, ENSG00000214111, ARMC7, SPAG1, CCDC159, BCAS3, PSMD14, ST13P12, AC025162.2, ERI3, ENSG00000251666, ERCC2, PDE4D-AS1, ENSG00000267036, DNAH1, PEX13,
OGDHL, PTPN23, ARFGEF2, ENSG00000275645, DEFB124, AC006146.1, ENSG00000266009, LCMT1-AS1, ENSG00000279491, MIR619, ATOH8, RNU6-509P, ENSG00000280852, SLC13A3, ENSG00000231170, MAML2, HDHD5, AC023347.1, RALGPS1, RN7SL4P, ENSG00000213170, ENSG00000254635, AC093904.4, STK31, CACNA1E,
UCP2, PDCL3P6, ZNF24, LOC105371083, RNF8, ENSG00000231169, NQO2-AS1, TRIAP1, SSH1, SLC60A2, RNU6-288P, AP005262.2, SEC14L5, ZNF385C, CLTC, ZNF287, CARMIL2P1, RN7SKP37, ENSG00000256825, BTBD9, ENSG00000236200, RSU1, ATP6V0D1-DT, SRRM3, TAPBPL,
KRT18P58, PPP3CB-AS1, ALS2, RNU6-1265P, STRA6, SKIC8, AL049796.1, TBC1D4, VN1R107P, RPL31P60, BAP1, DLC1, LOC101929657, ENSG00000270766, ARAP1, TKFC, AL606760.2, ITGAX, PCDHGB5, SLC26A8, MTRF1, ENSG00000234683, ESRRB, LRRC52, LOC107984195,
UBE2Q2P9, AHSA1, ENSG00000251001, NUDT1, BTAF1, SOD1, KDM4F, PFKP, ADAM1B, CAVIN3, ENSG00000255198, ICA1, GCSHP2, AC024614.4, SHC1, IGHV1-24, MALT1, AC009097.1, ENSG00000283149, ENSG00000237540, TMTC2, SNORA22, AL627230.1, TAOK1, MEF2A,
ENSG00000237200, EFR3B, PRR5L, TM9SF4, SLC45A4-AS1, TIMM29, TXNDC2, ENSG00000229367, CLTA, ENSG00000270666, MYPN, MED15P9, LINC02593, POLG2, SLC61A1, RFX1, ACOT9, ENSG00000283117, NAIF1, AL121988.1, TACR2, ENSG00000237580, LOC100420127, PPP1R21, SLED1,
SEMA5B, AC121761.2, AASDHPPT, ALG14, AC009088.1, AXDND1, ENSG00000255704, ENSG00000164393, NECAB3, GET1, PLEKHG2, AC092803.1, THBS2, TRAF3, AL139099.4, GLRA1, KRT18P14, TSLIG3C, PCDHA8, LINC02181, MIR4780, ZNF749, AKAP8L, H2BC15, MRPL46,
VTI1A, ALG13, SNX1, AC145423.2, GTSF1L, KRTAP5-4, MIR6127, MAD2L1, ZNF500, ENSG00000269907, ATG14, PIEZO2, BUB1, ZNF708, ERCC8, CPB2-AS1, ENSG00000255627, MORC1, RN7SL445P, ABCG2, RAD9B, ENSG00000241456, ENSG00000229792, ENSG00000233966, LONP2,
PRRT1, ENSG00000258493, LDB1, MIR4421, ENSG00000235748, ENSG00000240535, LPIN1, ENSG00000224110, RNFT2, SYTL2, CYB561A3, PTP4A1, CAPN13, SMIM29-AS1, PIGU, ENSG00000226976, IRF9, TAF10, SMIM35, BPIFB1, ENSG00000145075, ENSG00000228380, KLRC1, KDM2A, ZFPM2,
TCF12, RPL22P19, USP50, CINP, TMEM95, GOLGA7, ASS1P10, TAF12, AL365184.1, RPL18A, SMARCD1, FNTB, TMEM205, CLCN1, FERP1, TANC1, HORMAD2, MIR541, ENSG00000232249, GTF2A1L, CBLN2, AC008700.1, RPL5P14, MIRLET7G, RPS3AP24,
AC008906.1, DCUN1D2, GATA6, ENSG00000270518, KC877392.1, ENSG00000279220, CBX4, ENSG00000225857, AC134043.2, CATSPER2, CDK17, CALN1, MCM3AP, ZNF350-AS1, ARPC1A, APOC4, MTMR6, ENSG00000235286, PLCXD1, ENSG00000229204, UBE2I, HECW2, DPYSL3, MTA3, ENSG00000270469,
AREL1, ENSG00000245552, BORCS5, ARHGAP42, LINC01376, NOP58, NR2C1, ENSG00000236779, ZNF792, ZNF219, CDH13-AS2, ENSG00000254489, MIR3188, CRABP2, RNA5SP95, ENSG00000248216, GATA3-AS1, MINK1, LOC102724446, ENSG00000261635, DSCR8, SPG11, MCTP2, ENSG00000283602, RNU6-31P,
TNRC18, DNAJB5, ENSG00000225028, IL1R2, ENSG00000225746, PTPRM, ENSG00000251015, DCTN5, CYP2J2, PDZD9, NFYA, FBLN5, ANKRD33BP1, LARS2, RN7SL23P, MIR9-1HG, ZNF626, RN7SL497P, ENSG00000215023, HDDC2, RHCG, MTLN, DNM2, RPL21P26, AK4P5,
VAMP2, CNOT7, TLN2, SSTR5-AS1, ENSG00000270218, HINT1, MIR4525, PXMP2, SNORD4A, PSMD1, SH3BGR, AP003471.1, LIFR, WWP2, MIR2467, ENSG00000237557, ENSG00000231095, ENSG00000240197, IGKV1-12, TAF3, ENSG00000230832, GALNTL5, YIPF6, RALGAPA1P1, IGHVII-51-2,
ENSG00000276397, RPL10AP7, RNA5SP323, ENSG00000235181, ENSG00000251273, ANKRD1, RAD18, ENSG00000248817, ENSG00000248448, RPL6, ENSG00000257668, AGGF1P9, TSPOAP1-AS1, RCC1, ENSG00000270620, CALCOCO1, TRIM58, ZNF382, PAQR7, LOC100421386, SYNPO2L-AS1, RPSA, NDP, RNU6-1055P, FHAD1,
AL162151.1, FHL2, APOBEC3B, ENSG00000238188, LMO2, MIR5700, RNF125, RPL27P12, LOC107986281, PAX6, CLEC18B, LOC284798, SNCA-AS1, ACO2, CEP55, WDR12, C5orf58, RN7SL215P, ENSG00000225914, SH3BP5L, ITLN2, FAM114A1, COQ8A, UMAD1, TMEM273,
CNOT10, ENSG00000239569, EEA1, ANAPC5, SIX1, ANAPC7, COL3A1, SASH3, ENSG00000268903, STUB1, ENSG00000279742, DNAJC11, ENSG00000279509, AC009032.1, IPO7, ANO6, GTF2F2, MIR6131, LOC101930028, LOC124901449, RN7SL346P, PCNT, ENSG00000186543, RAB1A, SLC26A2,
LRRC37A11P, LINC02870, LINC02739, FGFR4, ENSG00000267426, MRPL2P1, MLLT10, DNAJC9-AS1, AC006027.1, ENSG00000229816, CARD11, EN1, MDH1B, ENSG00000236580, FAM9A, ZNF232, UPRT, ENSG00000279599, SMG7-AS1, KIFBP, GMCL1P2, ENSG00000235944, TRRAP, MIR99AHG, ENSG00000224187,
AL133372.2, LOC100419318, NARS1, NCF1, MTND4P15, LINC02626, AC098868.1, TMEM242, SLC30A6, TTLL8, IKBKB-DT, ENSG00000234076, RPL13P10, GRAMD1A, SLC39A8, PDIA3, BX284668.6, ENSG00000258101, EIF2AK2, PSMA1, BECN2, ENSG00000227838, EDEM1, CLIC1, SLC38A2,
CLSTN3, ABCB6, AC018761.1, YWHAEP7, ARPC4-TTLL3, KIF9, ENSG00000257415, SLX4, AC053503.5, TIPE1, KYAT1, SPIN4, DGCR2, TCTN2, PPFIA1, SORBS1, AZGP1, ENSG00000277269, ENSG00000257941, POPDC1-AS1, PTGR3, ENSG00000250971, TRIM9, GPR151, LEMD1-DT,
TENT5C, ENSG00000219392, GDF15, SART3, LINC01305, FCRL6, SNAPC2, MLLT3, LRCH3, LOC105375341, FAM222A-AS1, FAM222B, GCKR, CACNA1D, DACT1, LYVE1, PTGS2, AC018926.2, PPIL4, HOXD8, CDK6, FCGR3A, TMEM50B, LOC124900324, ENSG00000230398,
HCG22, MARCOL, TAS2R18P, FOXD3, ENSG00000205579, KAZN, ENSG00000133808, ENSG00000231726, CEP250, NUP133, AC005089.1, AC009403.2, AC124283.3, RRAS2, TMCC3, TIMM21, ENSG00000197536, AFG2A, DHTKD1, GOSR1, CDV3, SP100, AC131159.2, ENSG00000265293, AC104123.1,
ENSG00000229107, LHX6, ENSG00000215812, KLK15, BTF3P14, CCNB1, RPS2P21, TMEM123-DT, UNC13D, MYO19, LRRC8D, ENSG00000278942, LOC105373974, RBFADN, AIRIM, AL031432.1, ENSG00000235454, LAMA2, LINC00243, NSRP1, RPL32P13, ETFBKMT, ZNF891, PPP1R3C, ANKHD1,
IGHVII-33-1, SYNJ1, SLC35A4, CD99P1, PINLYP, ENSG00000225008, CDKN1B, PLG, CZIB, RANGAP1, GFAP, MIR4450, SOFU1, ENSG00000227358, ATP8B1, SELENOP, ENSG00000280149, ENSG00000237057, ENSG00000214141, MIP, ENSG00000237963, RPL37, IFT38, CIC, EIF3M,
APOLTP, IL9RP4, AL645941.3, ENSG00000280440, ENSG00000259788, ENSG00000258114, PKD1L2, ENSG00000236500, SCN3B, CABIN1, CDHR1, HMGN1P6, AC096677.2, ENSG00000274446, MMP7, GNPDA1, ADGRF3, PHEX, STXBP5-AS1, DPF2, NUP155, TCEANC, ENSG00000228432, ENSG00000230400, SFPQ,
ENSG00000279778, ENSG00000271707, NEU2, TIPIN, CYP3A7-CYP3A51P, DCLRE1A, NINL, KIAA2013P1, MIR3935, AC015468.3, TTR, HEXA, ENSG00000232504, ENSG00000249601, RPS10P22, FAM138B, DNAJA4, ENSG00000267699, MICOS10-DT, NCBP1, LOC100631243, CLNS1A, AL359649.1, SLC51A, C19orf81,
RIOK2, RNU6-1205P, FAM184A, CACNA1H, SRP72P2, NHP2, ENSG00000236257, RNU6-1111P, C6orf163, ENSG00000206828, VSNL1, UPP2, ZMYM6, SNORA47, ARRB1, CRNKL1, ENSG00000254633, PBK, AC034102.6, NFIA, NLN, ACBD7, LOC101927702, ENSG00000250725, RASAL2-AS1,
ENSG00000271888, AC011450.1, DOCK11, AC021188.1, AC104653.2, TRIM45, CYP4F3, LMTK2, GM2A, ST18, MIR6879, ENSG00000237263, NPLOC4, SSB, SERINC4, SLC39A10, PDCL2, AP005273.1, Z82244.2, ENSG00000118976, HNF4G, CANT1, ENSG00000226912, ENSG00000259929, ENSG00000224465,
ENSG00000277611, LEMD2, RAP1GAP2, MDK, TMEM225B, MIR376A2, NAT10, TMEM101, SERP1, ENSG00000279701, AQP10, PKMP3, ANO4, STAB2, PRMT2IP, HCFC2, ZNF576, ENSG00000266373, JMJD7, ENSG00000254213, UBA6-DT, NMNAT2, AC027237.4, KBTBD6-DT, GPR148,
DCAF11, ENSG00000242531, ENSG00000264404, MIR4498, MAGED1, LINC01762, METTL2B, AC134312.2, ENSG00000258741, ENSG00000248682, DIP2C, PLAG1P1, LIPH, ENSG00000228217, ENSG00000251209, PCDH19, ENSG00000256176, LOC107986337, STON2, SLC8A2, PLXNA2, DTX3, DPYSL2, MTSS1, ENSG00000256898,
PCBP4, ZNF765, MMP26, GET3, NUP85, CYP4V2, CXXC5, ARID4A, ENSG00000237236, OIP5, PARVA, ASGR1, ARHGEF11, EMG1-1, TTC4, HNRNPA3P3, PLEKHA6, CIAO1, AC093283.1, TFRC, ENSG00000226632, ENSG00000270067, OR6K1P, MEN1, RRAGC-DT,
CLCN2, SLC35A2, BMX, ENSG00000233703, CRTAC1, NANP, APBB3, AP005137.2, WDR87BP, SLCO3A1, PSMC5, ENSG00000259641, PAFAH1B2P2, NR2E1, SMG7, RPRD1B, ENSG00000119660, RBP2, BCL2L13, RNU6-649P, ERCC6L2, E2F8, ENSG00000269749, CLSTN1, ALOX12,
ENSG00000224418, LINC02318, HSP90B1, RN7SKP110, ENSG00000235214, ENSG00000231160, AC092634.4, SLC9A2, LOC102724877, ESAM-AS1, TMEM248, RPGR, CYP8B1, SRPK2, ENSG00000230777, GPX2, PTH1R, RPL31P59, RNU1-132P, AL117350.1, CYTIP, ZNF184, GKAP1, TRIM22, LOC105371200,
CALB1, DCAF17, BRD9, LINC01206, NUDT19P5, AC004522.3, ALMS1, NDUFAF5, RPS27P30, YAE1, AC018558.2, ENSG00000215483, AL606537.1, MRLN, SLC25A32, AC097713.1, ABCB4, ENSG00000229862, RBM39P1, ENSG00000279284, ENSG00000280162, TMEM161B, MYH16, SOX18, MIR8059,
PTPRN, SPAG16, ACKR3, FXYD6-FXYD2, ENSG00000265626, ENSG00000227873, ENSG00000269721, SNRPA, AC026333.3, AC004973.1, AL020997.2, ENSG00000250377, ARPC2, GUCY1B2, PIWIL3, ENSG00000260837, MIR553, AC021134.1, FEZ2, RSRP1, ENSG00000232480, C1RL, TARS1, RNF168, TCF23,
SGK1, FASTKD2, MROH7, MON2, NID1, MTCYBP28, NAP1L1P1, AC002310.2, STK11IP, TDRD15, MIR4690, FAM171A1, CRCP, GOT2P3, LINC01087, GPR19, ZNF442, HOOK2, WIPF1-AS1, RDM1P2, RN7SL479P, FUBP1, ENSG00000239559, NPY, AP003717.1,
MECP2, HEXIM2, ENSG00000282864, IQSEC3P3, ENSG00000280683, ENSG00000236440, ADCY4, ENSG00000245970, RBM7, EPB41L2, LDHA, ENSG00000228966, TMEM9, SLC39A6, FCN1, LINC01767, LOC102723305, SMIM24, SRRM2, PAX9, NCOA7, RNU6-1003P, MCF2L, PAN2, UVRAG,
ENSG00000225938, CRELD1, PROS1, AL390728.6, Z98941.1, RFC2, AC007250.1, TRAK1, COX17, ZMIZ2, GRM4, TDRD1, RPL37P20, DDHD1, RHBDF1, CDRT15P3, ENSG00000249967, SP6, OR7A19P, RNU1-15P, PBX1, AL133353.1, PCDH1, H4C2, ZNF436-AS1,
ZNF554, ALPK2, ENSG00000228525, AC024075.3, VN1R35P, ENSG00000259474, ENSG00000220240, CD247, PLXNA3, AF015720.1, NCBP2, AC012363.2, ASCC1, FASTKD5, NFIB-AS1, C4A, SEPHS1P6, ENSG00000230339, AC100774.1, TATDN2P1, ENSG00000259296, IQGAP3, SRPRB, AC010320.4, AL365356.3,
PROSER2-AS1, SLC6A13, AP003550.1, MIR4256, RPL5P1, RPS2P20, CTDSPL2, ENSG00000227133, LOC124900203, PPIP5K2, ENSG00000218125, LOC124902964, ENSG00000213981, RPS2P54, CCDC179, RPL7L1, DMRT3, FRMD3-AS1, SNX5, BAHD1, MYLK3, ENSG00000233197, AL135924.2, LSM5, AP004609.3,
LBX1-AS1, TLR10, CYTH3, CDKN2A, LAT2, GDF9, ENSG00000214369, AC006055.1, PTGES2, ACTR8, SCFD1, HIGD1B, HACD2, TMEM62, GAR1-DT, AC073052.2, CCN1, TXNIP, ABCB7, DMBX1, ENSG00000259720, AC104461.1, RTTN, ADAM10, RN7SL556P,
PDAP1, AC040169.3, PSMD8P1, CCL23, ENSG00000217835, KIF18B, MTRR, ENSG00000232241, RALGAPA1, EIF2S3B, MEIS1, ARPC5, NCOA1, TBC1D16, AKIRIN2, AL161729.1, EMC2, ZNF177, AP003355.2, SALRNA2, AC026495.1, MIR132, RNU7-11P, CIITA, SERINC1,
KAT8, SNRNP40, NUSAP1, TRIM25, TAF1A, AC078905.1, RNU6-790P, ENSG00000250749, SIDT2, ENSG00000259950, HEATR5A, ENSG00000213770, ENSG00000236255, IL24, ACSF3, CASP3P1, EEF1A2, RP9P, LOC100129573, ENSG00000250091, KLF13, ENSG00000111671, SMIM15P2, LOC100420321, GK2,
LAS1L, RPL23AP12, RNU4-24P, AL390254.1, HAR1B, ENSG00000211682, CLPTM1, RIN1, AL121944.1, ZNF823, IGKV6-21, HIGD1A, PPM1D, AC025280.2, MRPS23, ENSG00000233891, ENSG00000250519, ENSG00000215057, PPM1A, TRIDDENT, SSBL5P, BRD1, PON3, ENSG00000225486, ENSG00000236540,
HIF3A, ENSG00000237004, ENSG00000232528, LOC100128906, MAP3K4, ZNF827, PTGER2, RNU2-27P, ENSG00000259010, SEPTIN8, CCAR1, ENSG00000279089, MIR411, SYPL2, AC103855.3, ENSG00000250114, RNY1P9, ENSG00000240477, PRPF38A, ENSG00000225813, AL389889.1, KRT18P25, MGAM, PLCG1, H2AC17,
ENSG00000249540, USHBP1, SAXO5, ENSG00000250715, KMT2A, ADAMTSL3, PPP1R9A-AS1, RN7SL814P, DUSP22, ENSG00000231243, AC002128.1, GNAZ, RNF32, ENSG00000230865, MTCO3P46, CTAGE10P, NDC80, MORN4, MST1R, RNA5SP181, ENSG00000235501, SH2D6, HOGA1, ENSG00000266960, SLC11A1,
VPS13C, PPP1R10, STUB1-DT, NBR2, INPP1, ENSG00000283467, STAG1-DT, ENSG00000264373, WEE2-AS1, RNU11-3P, ADORA1, ENSG00000250962, FRG1FP, ENSG00000233020, RMND1, CARMIL1, IL40, AC007384.1, USP3-AS1, MTND5P34, TMEM184C, AC022447.3, RNVU1-17, MAT1A, SORD,
ENSG00000232999, PLAC8, GSX1, AGPS-DT, SPMIP3, ADARB2, AC103987.2, BRWD1P3, RPL13AP21, MRPL52, PRR19, AC012456.2, TEAD2, ENSG00000280116, ENSG00000278667, ENSG00000203387, SEPSECS, THOC1, RGMA, SLC17A1, ENSG00000223646, INSYN2A, DOK3, ENSG00000212978, CFAP95,
AC097532.2, AL451049.1, ENSG00000226045, ZNF689, SAMD15, ADAMTS15, ENSG00000216657, ENSG00000242756, ENSG00000217585, RN7SL862P, ENSG00000255921, AC011466.1, CCDC150, AC018809.2, PHTF2, TMSB10, AC007991.3, MAP1LC3B, CATSPERE, POU2AF3, TMEM37, TXNDC9, ENSG00000228979, ACTL8, AC068418.1,
OR7E38P, POLR1HASP, CDYL, PLK1, ENSG00000282199, TSEN34, IFT140, NAA38, RBM48, FABP5P13, ENSG00000237099, LINC02762, ENSG00000236437, ENSG00000234772, RABL3, AL031775.1, C17orf58, CNPPD1, TUBB2A, AC016831.1, AC005034.2, NIBAN1, AKT3, ACOT11, TPH2,
FASTKD3, USP12, CIMIP1, FABP5P3, ACHE, DCPS, SHC2, ENSG00000281938, NEDD4L, ZBTB44, STRN4, ENSG00000258425, ENSG00000249266, VPS33A, BANF1, ENSG00000254447, LINC01508, IGDCC4, DDX39A, MFSD8, PTTG1, ENSG00000218363, PALM2AKAP2, GABARAPL1, TBL3,
LINC00473, ATP1A2, MAGOH-DT, SLC38A9, XXYLT1, UBAC1, ENSG00000256632, CASTOR2, EIF1AD, ZNF761, PIGR, HSPB2-C11orf52, EIF2S3, ENSG00000230682, ENSG00000251455, MTOR, ASCC3, NPAS3, TP53AIP1, ENSG00000236850, ASZ1, MAPK14, DLD, ENSG00000258090, ENSG00000256282,
ENSG00000278934, DPCD, IL16, AC091045.1, SGO1, FAM228B, DR1, TENM4, LAX1, EXOSC3, SMC6, AC092611.3, MARK2, ETFDH, HMCN2, SLC2A8, ZNF608, SSU72, REPS1, C10orf143, AC087721.1, ALOX15, ALS2CL, AGPAT1, MYOM3,
AC087500.2, AL021807.1, ENSG00000268892, ENSG00000249012, ENSG00000242683, NIPAL2, CFAP96, ENSG00000250455, MAT2A, ENPP3, HSFY1P1, TRBJ1-2, NCMAP, GIMAP8, IFI27L2, TAF7L, ENSG00000279500, MTHFD1L, H4C7, RHBDD1, AL121796.1, DIP2B, ZBTB21, PHB2, PLEKHM1P1,
C20orf141, TAC1, TIAM1, AC064807.3, DCAF13, STK17A, IGLV1-36, GAD1, AFG3L1P, MZT2B, AC074212.1, ZNF423, PDGFB, ENSG00000266296, CNGA3, VWA1, ETNK1, ENSG00000226020, ZMAT4, AL136360.2, BMPR1AP1, HDC, POMT2, CACNG5, AC034102.7,
TIMELESS, CAMKMT, EPSTI1, METTL22, MAGOH, BIRC6, IGKV2-38, HTT, CCR12P, TLCD3B, NUP160, TMEM183AP1, AC104984.1, KRT5, ENSG00000249565, KIF3A, ENSG00000251204, PGK1, ENSG00000236822, ENSG00000272815, LMF2, NUMBL, ACSL1, ENSG00000279199, PARP4,
PRDX3, CDK18, ATP5PFP2, ENSG00000237646, RNU6-1257P, SLA, SNX30-DT, LARP7P2, WBP2, RNVU1-2, ENSG00000259171, LOC100310782, ENSG00000163602, LOC105371597, DTNBP1, ST8SIA4, MAP3K12, ITGAD, F8, CCNDBP1, ENSG00000260036, CAPRIN1, LRRC27, SUGT1P4-STRA6LP-CCDC180, ANLN,
LINC03227, EMSY-DT, LOC101927269, DCUN1D3, AP006545.1, LOC105372146, AC104129.1, RN7SL156P, TAX1BP1, CDH2, FBH1, ENSG00000250562, TMEM154, AL590560.2, TP53BP2, FAM149DP, ENSG00000226789, SPRY2, SCAI, TAB2, LOC124901165, EXO1, PAFAH1B1, ENSG00000257060, NEBL,
MTERF1, PCSK7, YTHDF1, PANX3, CDK16, EPHA8, ENSG00000263460, PLPP2, IFNAR1, HRH1, CAMK1D, AC114284.1, ENSG00000283016, SHROOM3, SUPV3L1, HMGB1, ENSG00000276486, GDI2, RNU1-31P, AL355994.3, TENM2, MNX1, ZNF33B, SLC4A11, CAPG,
FGF10, ASAP3, ENSG00000272389, FHIP2A, ENSG00000237402, LBX1, SH3BP2, PARLP1, KRT8P8, GRIFIN, ENSG00000274346, BCAM, GFRA3, DYDC1, ENSG00000241464, MECOM, ENSG00000265342, ALG1L1P, ZNF793-AS1, STARD10, ENSG00000280443, ATP1A1-AS1, MSTO1, CYP4A22, HECTD3,
ICAM1, EXOC3, ENSG00000213697, IGKV3D-20, RASGRP2, EML4, TXNDC16, MFGE8, PARP6, AC090099.1, LINC01903, ABHD3, CFAP97D1, DNHD1, NFATC2, EGFLAM, ENSG00000270917, AC008154.1, RPS12P6, ASB2, PSMC4, RNU6-1105P, CAAP1, RPL23AP90, AC012358.3,
ZNF816, MCRS1, TBC1D1, PFDN2, PRELID1, IFRD2, AL354813.1, RPL21P50, ZNF674-AS1, OR11A1, LINC00602, ZFP90, ASPM, LUC7L3, SEPTIN7, ENSG00000235238, DNAJB4, NEAT1, ENSG00000279049, PRLR, RN7SKP292, ZFP92, MGAT4C, ENSG00000271741, S100A14,
ANO10, SNORD69, ENSG00000259353, SERTAD1, TTC17, IGLV2-28, ENSG00000200304, ENSG00000279041, ENSG00000229946, GLI1, BTF3, ENSG00000228293, PTCD1, GEM, GTF3A, MCCD1P1, COPG1, C1orf141, GNL1, SOST, PSMA5, WAPL, RNU6-1214P, RGS9, INTS6P1,
AL136361.1, CHST9, ENSG00000237249, ASIP, ENSG00000230614, SMARCE1, IGLJ5, RBM4B, PRRT3, ENSG00000280233, TAOK2, DYNLL1, FRMPD3, TRAF5, RPGRIP1, COL25A1, MPND, THOC2, ABCC10, NLRP6, RNA5SP324, LMBRD1, ENSG00000280161, MYL12A, AL050338.1,
PCDH18, ENSG00000248128, ENSG00000236606, ENSG00000226478, ENSG00000260340, ENSG00000226432, CPAMD8, AC008567.2, ENSG00000254065, BAG6, AC009090.3, ENSG00000280571, ENSG00000262587, RNU6-45P, MTCO1P31, AC106795.2, TNS2-AS1, CTTNBP2NL, ANXA2, S100A13, RAB3GAP2, ITPRIPL1, COL15A1, LINC01270, CFAP418-AS1,
ENSG00000230564, ZNF821, TTC22, PROX2, SOD2, DDX20, ENSG00000272967, UBE4A, DNAJC12, ADPRHL1, SNX21, ANGEL1, LINC02356, SSX7, TZMP1, RUBCNL, MFSD12, EPB41L4B, PROM1, RNF123, LRP1-AS, HADH, EWSAT1, SPATA1, ITGB6,
ENSG00000278621, COQ7, LOC93463, HEPACAM, ENSG00000223539, MAT2B, AC034187.1, IGLV3-12, H2AP, ENSG00000270619, ENSG00000202415, NAA11, ENSG00000250494, TRIM41, LRP11, CRYGN, DEK, CMC2, HSD17B14, ENSG00000236281, BMAL2-AS1, MIR93, ENSG00000250973, GRK3-AS1, RNU6-986P,
LINC01816, MED15, LINC02737, MEF2C-AS2, ATP6V1G2-DDX39B, AOAH, TEX13D, ENSG00000256804, PGAP2, NCBP2AS2, PKN2-AS1, TMOD2, IPO13, TLX1NB, ENSG00000241146, NPC2, ENSG00000260493, ENSG00000255552, COPS8, ZC3HAV1, ENSG00000169084, LINC01592, LOC124900376, NIT2, ENSG00000268685,
AC058791.1, ZNF860, ENSG00000258785, ENSG00000267245, RNVU1-15, PNPT1, STK32C, LOC101927557, NFYB, LCE2A, KCNK16, IMP4, LOC102723834, MIR3158-1, SLC7A1, LYN, ENSG00000120341, NPFFR2, ARFGAP2, OR4D7P, POFUT2, DDX55, TMCO2, PARP12, ZNF343,
ZC3H4, MAFA-AS1, AP1M1, MKLN1, ENSG00000282988, ENSG00000267558, ENSG00000259192, ENSG00000235683, PITX1, CCK, ITFG2-AS1, TMEM130, RNU6-633P, TRIP4, ID3, AP000864.1, SLC9A3P2, TBPL2, QNG1, ENSG00000188707, DPY19L2P1, AC005034.5, PKDCC, TSC22D1, LOC101928844,
FXNP2, ENSG00000232320, AL592309.2, IL12A-AS1, ENSG00000229358, ENSG00000279966, DNAH14, ZNF780A, TRMT9B, NFATC1, ZNF140, AC026954.3, ZCWPW1, LYPD5, MIR6799, ENSG00000242150, AC126177.3, RPS17P6, UEVLD, C3, RNU6-724P, ZBTB1, RFFL, SLC6A20, CNDP2,
RNF213-AS1, TYW2, SCAPER, CPM, RTN4RL2, ZNF674, RXFP4, MIR218-1, TMEM135, KIZ, CU104787.1, ERCC4, EP400P1, SMARCD3, ZIC1, MUC5B, TRAP1, AC021087.4, TRBJ1-4, AHNAK, CTNNB1, RPS2P18, DTX4, MED14, ENSG00000279833,
AK4, LOC105379327, MYOCOS, ENSG00000253227, THRAP3, ENSG00000228407, ENSG00000238220, USP34, ENSG00000257359, TEX36, C19orf44, ENSG00000255606, SUN3, ENSG00000278480, CCDC106, BTG3, ENSG00000213561, SYT16, CALHM6, ENSG00000277869, PILRA, EPHA5-AS1, ATF7, PPP6R3, ENSG00000275503,
ENSG00000279163, LINC02613, ENSG00000227195, ENSG00000257681, ELAVL2, WHAMMP4, GCSAML, EAF1, GDAP1L1, FBXL17, HILPDA-AS1, DGKZ, ENSG00000260156, ACOXL, MIR6752, EVA1A, ECSIT, PMS2P3, SLC44A3-AS1, IQGAP2, LOX, GRK4, COX4I1, ENSG00000224653, ENSG00000213078,
TKTL1, LINC02504, SLC25A46, PAX8, ENSG00000260173, ENSG00000280295, ENSG00000236012, SMG9, AC005520.5, NCOR2, SOX12, OBI1-AS1, KDM1A, BCAT1, PDZD4, SAP30L, PDCD6IPP1, AL355075.4, IGSF1, RAB3IL1, ENSG00000223734, SLC45A2, TANGO6, RPS19, SLC7A11-AS1,
OR51Q1, AC122710.1, CLUH, DENND1B, RN7SL733P, MRPL53, JAG1, CRLS1, NSUN7, IKBKG, EIF3D, ANKRD12, NCAPG2, USP32P1, PJVK, AC087612.1, RNU6-283P, LINC01569, AC005046.1, RPSAP17, ENSG00000282995, NT5C2, RN7SL813P, FNDC5, MGAT4D,
HEATR5B, AC026401.1, NUDT16L2P, CRYBB2P1, ENSG00000279143, IFT43, LOXL4, LINC01770, MEIG1, CHRNA3, POGLUT3, GPA33, JAK2, ENSG00000259160, ENSG00000258917, KLHL29, AP5Z1, BRINP3-DT, CD300LB, ENSG00000261549, SAXO4, STEAP2, NUDT17, EIF3EP4, ENSG00000233098,
CPSF4, ENSG00000279036, AC010542.5, SCARNA18B, SHLD2, CHCHD7, SNORD19B, LAMC2, ENSG00000236894, PACS1, TMEM272, ANKRD49, MATK, CCDC61, MPP3, RARS1, FGF5, ENSG00000253330, GLIPR1, ENSG00000237810, TBC1D31, H2BC12, SKP2, GPR173, AC104151.1,
ENSG00000236408, PPP1R13L, MIR649, AL133255.1, ARHGEF2-AS1, DAPL1, AP000547.3, AC139491.3, LINC01018, P3H2, RNASEL, CHD8, ZNG1E, MIR4530, SNRPF, RPRD1A, DENND3, AC023669.1, MIR548K, ENG, ENSG00000227660, ENSG00000257847, DGCR6L, AC104534.1, ENSG00000226558,
XKR8, ENSG00000228340, Z94721.1, LINC00662, HCG25, AC079907.1, ENSG00000283491, UBXN4, AEN, FBLL1, LEFTY2, RNU7-169P, ZNF768, NUP210P1, AC067747.1, TULP1, RAD54L, KLHL10, ECPAS, WNK4, AC104667.1, TMEM234, TAF9, BBS5, ETNK2,
GSTM4, TRUB2, NDUFB8P1, CCSAP, AP1G1, SLC12A2-DT, SULF1, LOC401957, ENSG00000171570, STX18P1, DDC, ZDHHC3, CLEC9A, ENSG00000257169, ENTPD1-AS1, ENSG00000250030, ZNF862, SMIM23, GMPPB, PATL2, AL160006.1, AMOTL2, LOC105372066, LGALS12, SLC66A1,
PAPSS1, LOC389602, CYP2U1-AS1, AKAP1, TNNT2, DBP, ENSG00000232167, MTHFD1, PLB1, COX11, SOX5, WNT9B, DNAH5, KCNN3, CBLB, ENSG00000214869, ATP6AP2, GNS, ENSG00000268080, LTA, RPS18P4, ATP6V0C, CYMP, ZSWIM4, PFN2,
RAPH1, SORL1, EIF1, ENSG00000270354, ANKRD28, ENSG00000251529, CCDC66, ATG2A, ENSG00000261056, FBXO30, IGLV3-19, SEC61G-DT, ENSG00000229389, HYKK, RHOBTB3, MIR4684, ENSG00000267986, LOC124904613, ENSG00000223803, ENSG00000197912, DNASE1, ENSG00000273628, GRM3, IGLC4, RNA5SP92,
ENSG00000279840, ENSG00000274769, DMP1-AS1, NR1D2, BEAN1-AS1, ENSG00000255257, LOC100419092, PAH, RN7SL452P, KLHDC4, SCAND3-AS1, AC003986.3, RPL12P23, ADH7, ENSG00000235988, ENSG00000233975, LINC01152, IPO8P1, PLTP, ENSG00000255679, TRMT6, ZNF335, ADGRA3P1, WDR17, PID1,
PLBD2, LOC100131425, FOXO3B, HOTAIRM1, CACHD1, TSPAN3, NAGK, IL13RA1, ZNF852, RN7SKP15, NRP1, EDN1, H2BC27P, GON4L, IGLV11-55, TYW1B, ADARB2-AS1, PCOLCE2, TATDN3, ENSG00000213783, U2AF2, TRMT11, IMPDH1, RNU6-237P, CCP110,
TRPV4, PKNOX2-DT, KICS2, MMP28, CLPB, ENSG00000256248, FNBP4, IQCK, LOC100133225, TRBV4-2, INTS9, PPP1R3B-AS1, PLEKHB2, CCL28, TLK2P1, DPF3, GALNT16, RBM12, TAF1D, THG1L, IDH3B, MTND6P14, TMEM106C, FBXO28, ENSG00000280097,
ENSG00000232633, MB, AL138812.1, ADK, ENSG00000248846, SPIDR, ENSG00000224467, CCDC172, ACTR2, VPS35L, CUX1, RPL13P12, FRG1-DT, NHSL1, SYNPO2L, KDM5B, SRSF4, LEF1, TDRD3, SPSB3, RAET1E-AS1, ENSG00000257433, PRORP, GBP4, LINC00581,
LINC02868, ENSG00000253755, NRAS, LINC02125, GALNT17, CNPY4, ENSG00000240429, SPAG7, CKMT2, CSRNP2, AKR7A2, TMEFF2, RRAGC, ENSG00000259854, H2AC4, ENSG00000259246, GLDN, ENSG00000279410, RAB7B, IARS1, RNF213, SDK2, YWHAQP9, RN7SL598P, ENSG00000279785,
AC016737.2, BCOR, RNU6-487P, ENSG00000251333, RNA5SP207, ENSG00000259060, FAM107B, SRP9, PXMP4, MBNL3, HMGN1, OR8H2, SYNGR1, CYP4F26P, ENSG00000199975, AC012485.1, MUC16, LZIC, FRA10AC1, AC022405.1, ENSG00000200091, TRAPPC2, C13orf42, ENSG00000216307, CEP131,
ITGB3BP, CMTM7, SGPL1, ENSG00000277690, ADORA3, ENSG00000242262, AC012038.1, FRS3, SMYD1, ENSG00000273030, MRPL57P3, RN7SL241P, RN7SL44P, MATN1, ENSG00000248564, ENSG00000231675, SLC23A2, MOSPD2, AC090360.1, CCM2, AL359771.1, GIMAP5, RNU6-1152P, HIVEP1, KREMEN2,
AUNIP, LINC00690, L3MBTL4-AS1, RN7SL756P, PPIH, TENT2, SSUH2, ZNF263, ENSG00000279865, ENSG00000235420, ENSG00000244086, LINC01322, TMEM132D-AS1, ENSG00000279631, TUBB2B, TMEM218, MVB12A, EEF2K, KLC2, USP37, CCDC88A, ITK, GEMIN5, AP001363.2, PDPK1,
GPRIN2, WDR18, BLOC1S1, ENSG00000250325, RPS6KA2, C1orf105, CADM4, LRRC8C, TMCO6, RFXANK, GRSF1, CMAS, ENSG00000249673, RPS6P21, CSNK2A2, ASB14, PRKDC, CIRBP, AL589642.2, ENSG00000220884, CDC73, HYDIN, ZDHHC5, KISS1, CARF,
SKIC3, TRAF3IP3, TMEM132D-AS2, NLRP1, LINC00689, STXBP5, KLHDC3, ENSG00000250727, PDZD11, PFDN4, SHMT2, ZNF44, ENSG00000233111, INTS15, FAM193B, ENSG00000270876, TIPARP, AC005837.4, ENSG00000271230, ENSG00000229672, GJA3, OAS3, AL109933.1, AL139350.1, LOC124904965,
TXNL1, AQP4, AP000424.2, ZCCHC17, ZNHIT6, ENSG00000225358, NMS, ENSG00000263627, ENSG00000271616, GAS2, FAM47E, CSTPP1, AL590644.1, ENSG00000236172, PRKRIP1, ENSG00000242990, AP005136.3, AL034376.2, CYP27C1, ENSG00000217268, TNS2, NT5C3B, RNVU1-1, FSTL1, AL080317.1,
HNRNPH1P1, LEMD1, ENSG00000283270, GOT1-DT, AL109923.1, ENSG00000232757, MYCBPAP, TRIM67-AS1, AL137802.1, ENSG00000259397, MRPL4, HILPDA, AP002360.2, ENSG00000271040, MRPL21, TMEM121B, TAF8, CCT6B, FMO5, ADHFE1, COL11A1, MELK, LINC00908, CNGA1, PRSS12,
AC005726.2, ENSG00000274225, HMGA2-AS1, AC023389.1, RPL27AP6, SHANK1, IGBP1C, ENSG00000213247, LAD1, CEACAM4, DBT, CCDC22, NAF1, WT1-AS, ENSG00000253100, ENSG00000271047, MIR548A2, ENSG00000235102, ENSG00000265460, RNA5SP425, OSBPL5, AC079684.1, ENSG00000249485, AKAP14, FKBP14,
PSMD14-DT, LOC124900521, ENSG00000217135, IL17RE, VASH1, AP001972.2, MYL12-AS1, LINC02219, RNA5SP493, NLRX1, ENSG00000270708, PHC2, NME5, TPTEP1, ENSG00000228816, NUP214, ENSG00000224366, ZNF12, DHX38, LOC105369885, GSPT1, LOC100130602, DNAI1, ENSG00000270745, SNHG29,
TLNRD1, RPL24P5, ENSG00000244490, SF3B5, TRBV6-8, MIR4277, RNU6-90P, ENSG00000275361, DEGS1, CFLAR-AS1, CIMAP3, TTC3, MAP1B, CDC14A, SMYD2, AC004597.1, AC100861.2, SPIN2A, CAPN1-AS1, TERB2, ENSG00000230647, ACAD9, ENSG00000254935, ALDH2, ENSG00000261423
